RBMY1F (Homo sapiens): relations recorded in curated interaction databases

RBMY1F interacts with AEN (IntAct/BioGRID) [PMID 25416956]; APOBEC3C (IntAct/BioGRID) [PMID 25416956, 32296183]; CBX2 (IntAct/BioGRID) [PMID 25416956, 32296183]; CIRBP (IntAct/BioGRID) [PMID 25416956]; CLK3 (IntAct/BioGRID) [PMID 25416956]; CNNM3 (IntAct/BioGRID) [PMID 32296183]; DAAM2 (BioGRID) [PMID 25416956]; EPM2AIP1 (IntAct/BioGRID) [PMID 32296183]; HHEX (IntAct/BioGRID) [PMID 32296183]; HNRNPK (IntAct/BioGRID) [PMID 21516116, 25416956, 32296183]; KHDRBS2 (IntAct) [PMID 30886144]; LNX1 (IntAct/BioGRID) [PMID 32296183]; NPDC1 (IntAct/BioGRID) [PMID 32296183]; PCDHB14 (IntAct/BioGRID) [PMID 25416956, 32296183]; PPP1R37 (IntAct/BioGRID) [PMID 32296183]; PRPF31 (IntAct/BioGRID) [PMID 25416956, 25910212, 32296183]; PRR3 (IntAct/BioGRID) [PMID 25416956, 31515488, 32296183]; RAMAC (IntAct/BioGRID) [PMID 25416956]; RASD1 (IntAct/BioGRID) [PMID 25416956, 32296183]; RBM10 (IntAct/BioGRID) [PMID 26871637]; RBM3 (IntAct/BioGRID) [PMID 25416956, 32296183]; RBMX (IntAct/BioGRID) [PMID 25416956, 32296183]; RBMY1A1 (IntAct/BioGRID) [PMID 30886144, 32296183]; RBMY1E (IntAct/BioGRID) [PMID 32296183]; RNPS1 (IntAct/BioGRID) [PMID 32296183].
RBMY1F interacts with SNRPA (IntAct/BioGRID) [PMID 32296183]; SPATC1L (IntAct/BioGRID) [PMID 32296183]; TRA2B (IntAct/BioGRID) [PMID 32296183]; U2AF2 (IntAct/BioGRID) [PMID 32296183]; YTHDC1 (IntAct/BioGRID) [PMID 25416956, 32296183]; ZNF317 (IntAct/BioGRID) [PMID 32296183]; ZNF385C (IntAct/BioGRID) [PMID 25416956]; ZNF408 (IntAct/BioGRID) [PMID 32296183]; ZNF792 (IntAct/BioGRID) [PMID 32296183]; ZNF837 (IntAct/BioGRID) [PMID 32296183].